WP188 Focal Adhesion
Rattus norvegicus, miEAA, miRWalk Pathways mature

microRNAs (17):
rno-miR-1-3p, rno-miR-124-3p, rno-miR-133a-3p, rno-miR-133b-3p, rno-miR-15a-5p, rno-miR-15b-5p, rno-miR-16-5p, rno-miR-206-3p, rno-miR-290, rno-miR-29a-3p, rno-miR-29b-3p, rno-miR-29c-3p, rno-miR-320-3p, rno-miR-322-5p, rno-miR-378a-3p, rno-miR-384-5p, rno-miR-494-3p
